# broad forehead

Organism: Homo sapiens
Source: Harmonizome dataset HPO Gene-Disease Associations
Set type: phenotype
Association: gene-phenotype associations by mapping disease genes to disease phenotypes
Measurement: association by data aggregation

Width of the forehead or distance between the frontotemporales is more than two standard deviations above the mean (objective); or apparently increased distance between the two sides of the forehead. (Human Phenotype Ontology, HP_0000337)

Genes (77):
ACTG2, AIP, ANTXR1, BAZ1B, BMP1, CASK, CCBE1, CCDC8, CDKL5, CHST14, CHST3, CITED2, CLIP2, COL2A1, COLEC11, CUL7, DLL3, ELN, EZH2, FAT4, FGD1, FGF10, FGFR2, FGFR3, FLII,
GATA4, GATA5, GATA6, GDF1, GJA5, GTF2I, GTF2IRD1, HBA1, HBA2, HES7, JAG1, KANSL1, KCNJ2, KIF7, KRAS, LFNG, LIMK1, LRP2, LRP5, MAN2B1, MBD5, MEF2C, MESP2, NKX2-5, NOTCH2,
NRAS, NSD1, OBSL1, PEX3, PIK3CA, POLE, PTDSS1, PTEN, PYCR1, RAI1, RBM8A, RECQL4, RFC2, RNF135, SH2B1, SH3PXD2B, SLC6A8, TBC1D7, TBL2, TBX1, TCF12, TCTN2, TFAP2B, TWIST1, WASHC5,
ZBTB20, ZFPM2

Link: http://compbio.charite.de/hpoweb/showterm?id=HP:0000337
